Organism: Homo sapiens
Source: Gene Ontology annotations
Aspect: cellular component
Evidence codes: IBA biological aspect of ancestor; IDA direct assay; IEA electronic annotation; IPI physical interaction

Genes annotated directly (4):
- HCN1: part of, IDA PMID:28086084; IBA; IEA
- HCN2: part of, IDA PMID:10228147; IBA; IEA
- HCN4: part of, IDA PMID:10228147; IDA PMID:16407510; IPI PMID:20829353; IBA; 1 more
- HCN3: part of, IPI PMID:38636662; IBA; IEA

GO term: HCN channel complex
A cation ion channel with a preference for K+ over Na+ ions, which is activated by membrane hyperpolarization, and consists of a tetramer of HCN family members. Some members of this family (HCN1, HCN2 and HCN4) are also activated when cAMP binds to their cyclic nucleotide binding domain (CNBD). Channel complexes of this family play an important role in the control of pacemaker activity in the heart.
Identifier: GO:0098855
Synonyms: K/Na hyperpolarization-activated cyclic nucleotide-gated channel complex; potassium/sodium hyperpolarization-activated cyclic nucleotide-gated channel complex
Parent terms: is a voltage-gated potassium channel complex
